GO term: cytosolic ribosome hibernation
Species: Xenopus laevis
Database: Gene Ontology annotations
Description: A cellular process that results in the silencing of ribosomes in quiescent cells. Quiescence takes place when cells encounter unfavorable conditions and cease to grow in bacteria and yeast. It also takes place in some specialized cells in higher eukaryotes, such as eggs. Ribosomes in a hibernation state are kept silent via association with proteins with inhibitory and protective functions.
Identifier: GO:0141014
Synonyms: ribosome hibernation
Parent terms: is a negative regulation of cytoplasmic translation
Aspect: biological process
Evidence codes: IDA direct assay

Genes annotated directly (4):
- habp4.L (hyaluronan binding protein 4 L homeolog): acts upstream of or within, IDA PMID:36653451
- dapl1.L (death associated protein like 1 L homeolog): acts upstream of or within, IDA PMID:36653451
- dapl1.S (death associated protein like 1 S homeolog): acts upstream of or within, IDA PMID:36653451
- habp4.S (hyaluronan binding protein 4 S homeolog): acts upstream of or within, IDA PMID:36653451
